Organism: Homo sapiens
Source: Harmonizome dataset COSMIC Cell Line Gene CNV Profiles
Set type: cell line
Association: gene-cell line associations by copy number variation of gene across cell lines
Measurement: copy number variation by microarray

High copy number (4):
TMEM65, FAM91A1, FER1L6-AS1, FER1L6

Low copy number (5):
- GUSBP3 (GUSB pseudogene 3)
- LOC100272216
- GTF2H2C (GTF2H2 family member C)
- OR52N5 (olfactory receptor family 52 subfamily N member 5)
- OR52N1 (olfactory receptor family 52 subfamily N member 1)

Gene set: COR-L279
disease: carcinoma, small cell (Cell Line Ontology, CLO_0002589)
